microRNA set: WDPCP
Species: Homo sapiens
Database: miEAA, miRTarBase mature

microRNAs (20):
- hsa-miR-197-3p
- hsa-miR-6755-3p
- hsa-miR-6893-3p
- hsa-miR-411-5p
- hsa-miR-122-3p
- hsa-miR-483-5p
- hsa-miR-4279
- hsa-miR-370-3p
- hsa-miR-3977
- hsa-miR-1265
- hsa-miR-1976
- hsa-miR-1303
- hsa-miR-4716-5p
- hsa-miR-1470
- hsa-miR-2392
- hsa-miR-193b-5p
- hsa-miR-6832-5p
- hsa-miR-3157-5p
- hsa-miR-8078
- hsa-miR-4290
